GO term: alpha-glucosidase activity
Species: Schizosaccharomyces pombe
Database: Gene Ontology annotations
Description: Catalysis of the hydrolysis of terminal, non-reducing alpha-linked alpha-D-glucose residue with release of alpha-D-glucose.
Identifier: GO:0090599
Parent terms: is a glucosidase activity
Child terms with annotated genes: glucan 1,4-alpha-glucosidase activity (1); alpha-1,4-glucosidase activity (4); Glc3Man9GlcNAc2 oligosaccharide glucosidase activity (1); sucrose alpha-glucosidase activity (2); glucan endo-1,3-alpha-glucosidase activity (2); Glc2Man9GlcNAc2 oligosaccharide glucosidase activity (1)
Aspect: molecular function
Evidence codes: IBA biological aspect of ancestor; IEA electronic annotation

Genes annotated directly (2):
- gls2 (glucan 1,3-alpha-glucosidase Gls2): enables, IBA
- mal1 (maltase alpha-glucosidase Mal1): enables, IEA

Further genes annotated to more specific terms (9):
agl1, agn1, gto2, gto1, gls1, meu17, agn2, inv2, inv1
